Organism: Danio rerio
Source: FishEnrichr library Anatomy GeneRIF Predicted zscore
Set type: genes predicted for the term from their co-expression with genes already linked to it

Genes (58):
akap12b, alcamb, amotl2a, apela, bmp2b, ccnd1, cdx4, chd7, ctcf, cyp26a1, ddx27, ddx39ab, dld, dvl2, etv4, fbl, fgf3, fgfr1a, foxa3, foxi1, fzd7b, gpc4, grhl3, gsc, has2,
hdac1, her1, her7, irx7, itga5, lama1, lamb1a, metap2b, mych, noto, pou5f3, rac1a, rbmx, sae1, sall4, sec61a1a, sfrp1a, smarca4a, smo, snai1a, sox11b, sox32, stm, tbx16, tbxta,
tdgf1, tp53, vangl2, vox, vrtn, wnt5b, wnt8-2, yap1

Set: prechordal plate
